Organism: Rattus norvegicus
Source: Rat Genome Database disease ontology annotations
Evidence codes: ISO sequence orthology

Genes annotated directly (1):
- Aqp5 (aquaporin 5): ISO from CTD; ISO from OMIM; ISO from ClinVar PMID:23830519

Disease: Bothnian type palmoplantar keratoderma
A nonepidermolytic palmoplantar keratoderma characterized by a diffuse nonepidermolytic form of palmoplantar keratoderma where the affected areas take on a white, spongy appearance upon exposure to water that has material basis in heterozygous mutation in the AQP5 gene on chromosome 12q13.12.
Identifier: DOID:0111707
Synonyms: Diffuse Palmoplantar Keratoderma, Bothnian Type; PPKB
Parent terms: is a nonepidermolytic palmoplantar keratoderma; is a autosomal dominant disease; is a Diffuse Palmoplantar Keratoderma
